ZNF75A (zinc finger protein 75A)
Homo sapiens, ChEA3 tissue library, colon

Content: genes co-expressed with the factor in samples of this tissue

Co-expressed genes (300):
RP11-701H24.9, CSKMT, RBMX, CTC1, SCAND3, NOP56, RABGGTB, UBAP2, RPL23A, SNHG32, TMEM107, GNL3, SIAE, CDC5L, TMC5, HES7, EIF4A2, RPL21, NOP58, BLTP3A, C19orf48P, KLF15, TAF1D, CCNL1, FCGR2A,
TRO, HINT3, CCAR1, PDIA3P1, COX7C, ZNF638, KCNAB1, FSD2, NPM1P14, DDX39B, RPL17, CTD-2207O23.12, RP11-97F8.1, EMC3-AS1, GU182343.7, AC011233.2, RP11-157F24.1, RP11-841C19.4, KRTAP19-2, RP1-197J16.2, MTND3P16, RP11-435I10.6, OR5J7P, TSPY14P, AGPAT5P1,
RP11-356K22.1, USP9YP30, GS1-69O6.1, HNRNPDLP3, RP11-478L17.1, RP11-107P7.2, CTC-258N23.3, GU182354.5, RP11-407A16.8, RP3-377O6.2, RP11-406A20.5, AC006335.10, TRMT112P5, AC079907.1, RP11-42I10.3, USP9YP6, RP11-338N12.1, RP11-810F22.1, FAM90A21P, GS1-115M3.4, RP13-177J6.1, RP13-177J6.2, RP11-241N4.2, SNX3P1Y, GU182360.3,
CTD-2230M5.1, OR4A48P, MRPS5P4, TAAR7P, RP6-166C19.22, RP3-433G13.1, AC092628.3, RPL37P21, RP11-213L8.1, RP11-552E4.4, RP11-726G23.6, RP11-790L1.3, SNRPFP3, RP11-5K16.3, AC009161.1, H2ACP1, RP13-146A14.1, RP4-655L22.5, AP000457.2, RP11-536P16.8, RP11-598F17.2, RP3-380C13.2, CTD-2537L20.1, CLUHP2, RCC2P2,
AC007274.2, LINC03052, RBMY3AP, RP11-473E1.1, MTHFD2P2, RP11-118G23.4, AB019438.66, AC004866.1, AC005042.1, AC005176.1, AC005176.3, AC006133.3, AC006499.9, AC007274.5, AC007322.5, AC008622.1, AC008641.1, AC009121.1, AC010154.2, AC010518.3, AC011380.1, AC012363.1, AC015818.6, AC016734.1, AC018902.1,
AC022210.1, AC023274.4, AC026449.1, AC055866.1, AC063956.1, AC063956.2, AC069157.1, AC069499.1, AC073130.2, AC097463.2, AC098784.1, AC104581.1, AC105009.1, AC137675.1, AF196972.10, AL049872.1, AL135842.1, AL138751.1, AL158839.1, AL162426.1, AL356135.1, AP000350.8, AP001888.1, BTG4P1, CDY12P,
CDY13P, CDY15P, CDY8P, CH17-184J24.2, CH17-184J24.3, CH17-184J24.4, CH17-184J24.5, CH17-220P3.1, CH17-220P3.2, CH17-220P3.3, CH17-223I5.7, CR759815.1, CR847794.1, CT476828.1, CT476828.10, CT476828.12, CT476828.13, CT476828.14, CT476828.15, CT476828.16, CT476828.17, CT476828.18, CT476828.19, CT476828.2, CT476828.23,
CT476828.24, CT476828.25, CT476828.3, CT476828.4, CT476828.6, CT476828.7, CT476828.8, CT476828.9, CTA-125H2.3, CTD-2057D4.2, CTD-2151L9.2, CTD-2194M22.1, CTD-2526L21.2, CTD-3093M3.1, CYP3A137P, CYP3A54P, DEFB105B, DEFB113, DNAJC19P2, FAM90A22, GNG5P1, GPM6BP1, GPM6BP2, GPM6BP3, GU182338.2,
GU182339.6, GU182343.5, GU182351.11, GU182354.3, GU182358.3, HLA-DQB3, HLA-N, HPRT1P3, HSFY7P, HSFY8P, IGHD1-1, IGHD1-14, IGHD1-20, IGHD1-26, IGHD1-7, IGHD1OR15-1A, IGHD1OR15-1B, IGHD2-21, IGHD2OR15-2A, IGHD2OR15-2B, IGHD3OR15-3A, IGHD3OR15-3B, IGHD4-11, IGHD4-17, IGHD4-23,
IGHD4-4, IGHD4OR15-4A, IGHD4OR15-4B, IGHD5-12, IGHD5-18, IGHD5-24, IGHD5-5, IGHD5OR15-5A, IGHD5OR15-5B, IGHD6-13, IGHD6-19, IGHD6-25, IGHD6-6, IGHD7-27, IGHV1OR16-2, IGHVII-1-1, IGHVII-15-1, IGHVII-46-1, IGHVII-49-1, IGHVII-62-1, IGHVII-67-1, IGHVIII-22-2, IGHVIII-25-1, IGHVIII-26-1, IGHVIII-5-2,
IGHVIII-67-2, IGHVIII-67-3, IGKV3-34, IGKV3D-34, IGLV3-31, KRT18P53, KRTAP19-10P, KRTAP19-11P, KRTAP19-9P, KRTAP9-10P, MTCO1P44, MTCO3P46, MTND1P1, MTND2P3, MTND4LP25, NMTRS-TGA3-1, OR4X7P, OR8I4P, PNPLA4P1, PRAMEF28P, PRELID3BP2, RBBP4P6, REXO1L10P, REXO1L11P, RP1-197O17.3,
RP1-66C13.1, RP1-66C13.2, RP11-1118M6.2, RP11-1236K1.11, RP11-139F9.1, RP11-144A16.4, RP11-145M9.2, RP11-147B8.3, RP11-157B13.1, RP11-157B13.10, RP11-157B13.14, RP11-22K10.1, RP11-23E10.5, RP11-248E9.4, RP11-27G13.5, RP11-295P22.3, RP11-296L20.1, RP11-309H21.4, RP11-31A23.1, RP11-324E6.8, RP11-32B5.4, RP11-331O9.2, RP11-344N17.2, RP11-366N18.5, RP11-373F14.2
